# Decreased Fat Cell Size MP:0009269

Organism: Mus musculus
Source: Enrichr library MGI Mammalian Phenotype Level 4 2024
Set type: genes associated with a phenotype
Resource: http://www.informatics.jax.org/

Genes (27):
Dlk1 Crebbp Pgf Tchp Adipor2 Pparg Dok1 Dusp1 Wwtr1 Sik3 Abcg5 Trpv1 CCL13 Hat1 Zfp217 Irx3 Spart Opa3 Zfp467 Cers6 Abcg8 Gpr82 Plin2 Agt Tlr2
Bub1b Tlr4
